catalytic complex
Canis lupus familiaris, Gene Ontology annotations

A protein complex which is capable of catalytic activity.

Identifier: GO:1902494
Synonyms: enzyme complex
Parent terms: is a protein-containing complex
Child terms with annotated genes: phosphopyruvate hydratase complex (7); histone deacetylase complex (70); telomerase holoenzyme complex (14); fatty acid synthase complex (1); proteasome core complex (34); calcium- and calmodulin-dependent protein kinase complex (3); guanylate cyclase complex, soluble (4); 1-alkyl-2-acetylglycerophosphocholine esterase complex (2); phenylalanine-tRNA ligase complex (4); endopeptidase Clp complex (2); aminoacyl-tRNA synthetase multienzyme complex (10); glutamate-cysteine ligase complex (2); dynein complex (47); beta-catenin destruction complex (9); glutamyl-tRNA(Gln) amidotransferase complex (3); Elg1 RFC-like complex (3); box H/ACA snoRNP complex (3); SUMO activating enzyme complex (2); ribonuclease H2 complex (3); DNA helicase complex (3); elongator holoenzyme complex (6); tricarboxylic acid cycle heteromeric enzyme complex (13); proton-transporting ATP synthase complex (69); cytochrome complex (60); DNA ligase III-XRCC1 complex (1); gamma-secretase complex (7); catalytic step 1 spliceosome (45); catalytic step 2 spliceosome (111); phosphopantothenoylcysteine decarboxylase complex (1); tRNA-splicing ligase complex (7); ripoptosome (4); ubiquinone biosynthesis complex (5); nonsense-mediated decay complex (1); glucosidase complex (2); phosphatase complex (50); ATPase complex (129); methylcrotonoyl-CoA carboxylase complex (2); endonuclease complex (46); exoribonuclease complex (24); GTPase complex (41); peptidase complex (130); beta-N-acetylhexosaminidase complex (2); oxidoreductase complex (168); transferase complex (835); DNA repair complex (21)
Aspect: cellular component
Further genes annotated only to more specific terms: 1723
Evidence codes: IEA electronic annotation

Genes annotated directly (1):
- EXT1 (exostosin glycosyltransferase 1): is active in, IEA

Genes annotated directly: part of, IEA (28):
ARID5B ATP6V0B ATP6V0C DECR1 DNMT3A DNMT3B DNMT3L EEF1E1 FKRP FKTN GRHPR GYS1 HSD17B10 NEU2 P3H3 P3H4 PCCA PCCB PHF2 PPCS RNF168 RXYLT1 SRCAP SUCLA2 SUCLG1
TRMT10C TRNT1 TSLIG1
